Gene list: MP_ABNORMAL_STOMACH_MORPHOLOGY
Species: Mus musculus
Database: MSigDB 2026.2.Mm, Mammalian Phenotype Ontology
Description: any structural anomaly of the hollow, sac-like structure of the digestive canal between the esophagus and the small intestine that functions to emulsify food
Exact source: MP:0000470

Members (221):
1700034E13Rik, 1700093K21Rik, A4gnt, Agpat2, Agr2, Ahr, Aire, Amelx, Ankrd48, Apc, Atp2a2, Atp4a, Atp4b, Barx1, Baz1a, Bhlha15, Bud13, Car2, Car9, Ccdc39, Cckbr, Ccpg1, Cep135, Cfap45, Cfc1,
Chrna3, Chuk, Cited2, Clcnkb, Cldn18, Clec7a, Cntn1, Col4a4, Cox20, Ctsd, Cxadr, Cybb, Cyld, Dagla, Daw1, Dcn, Dhrs7b, Dnaaf11, Dnaaf2, Dnaaf4, Dnah11, Dnah5, Dnase1l2, Dpyd, Dync2i1,
Dynll1, Enkur, Erbb3, Ercc5, Erlin1, Ezr, Fbxw20, Fermt1, Fgf10, Fgf20, Fgfr2, Fhip1b, Foxh1, Foxj1, Foxl1, Fut1, Fut7, Gabpb2, Gars1, Gas8, Gast, Gata3, Gdf11, Gdnf, Gkn2,
Gnptab, Gpr39, Gpx7, Greb1l, Grhl3, Gucy1b1, Hectd3, Hes1, Hhip, Hnf1a, Hrh2, Ifit3, Ift122, Il6st, Inha, Invs, Iqgap1, Irag1, Itpkb, Katnal2, Kcne2, Kcnq1, Keap1, Kit, Kitl,
Kl, Krt4, Krt5, Lama3, Lhcgr, Lmod1, Lrp6, Lrrc56, Mbd4, Mcoln1, Megf8, Mks1, Mllt6, Mmp2, Mmp21, Mycn, Myo6, Nat8f5, Neurog3, Nfic, Nfkb2, Nkx6-3, Nme2, Nodal, Nos1,
Npr2, Nucks1, Ocln, Odad2, Pabir2, Pals2, Pbx1, Pck2, Pdcd6ip, Pdgfra, Pdx1, Pepd, Percc1, Pgc, Pierce1, Pitx2, Pkd1l1, Pkd2, Plg, Ppfibp2, Ppt2, Pramel12, Prkg1, Ptp4a2, Pyroxd1,
Rab39b, Rag2, Ranbp17, Rdh10, Rel, Rims4, Rnase13, Rnase6, Rnf135, Rnf144a, Rnf43, Rogdi, Rttn, Rufy3, Runx3, Sec23b, Sec24d, Sgta, Sharpin, Shh, Slc12a5, Slc26a9, Slc29a3, Slc36a1, Slc38a4,
Slc4a2, Slc9a1, Slc9a2, Slc9a4, Slfn14, Slit3, Smad1, Smad4, Smchd1, Snx10, Sox11, Sox2, Spdef, Spred2, Sqstm1, Sst, Stk11, Sufu, Sytl2, Tbc1d32, Tctn2, Tecr, Tes, Tff1, Tff2,
Tgfb1, Thbs1, Tmem209, Tmem67, Tmem8b, Tns3, Trh, Trim50, Trp53, Trp63, Tspan32, Ttc7, Ulk4, Upf3b, Vsig1, Vsig10l, Wasf2, Wipf1, Xaf1, Zic2, Zic3
